# positive regulation of cytokine production (GO:0001819)

Organism: Homo sapiens
Source: miEAA, GO Annotations indirect mature

microRNAs (535):
hsa-let-7a-2-3p, hsa-let-7b-5p, hsa-let-7c-5p, hsa-let-7d-5p, hsa-let-7g-3p, hsa-miR-1-3p, hsa-miR-101-3p, hsa-miR-101-5p, hsa-miR-103a-2-5p, hsa-miR-106a-5p, hsa-miR-106b-3p, hsa-miR-106b-5p, hsa-miR-10a-5p, hsa-miR-10b-5p, hsa-miR-1199-3p, hsa-miR-122-5p, hsa-miR-1224-3p, hsa-miR-1228-5p, hsa-miR-1229-3p, hsa-miR-122b-3p, hsa-miR-1233-5p, hsa-miR-1234-3p, hsa-miR-1236-5p, hsa-miR-124-3p, hsa-miR-1248,
hsa-miR-1252-3p, hsa-miR-1257, hsa-miR-125a-3p, hsa-miR-125a-5p, hsa-miR-125b-5p, hsa-miR-126-3p, hsa-miR-1260a, hsa-miR-1260b, hsa-miR-1262, hsa-miR-127-3p, hsa-miR-1277-5p, hsa-miR-1281, hsa-miR-1287-5p, hsa-miR-1288-5p, hsa-miR-1304-3p, hsa-miR-1307-3p, hsa-miR-130a-3p, hsa-miR-130b-3p, hsa-miR-130b-5p, hsa-miR-1324, hsa-miR-133a-3p, hsa-miR-1343-5p, hsa-miR-135a-3p, hsa-miR-136-5p, hsa-miR-140-3p,
hsa-miR-141-5p, hsa-miR-142-3p, hsa-miR-143-3p, hsa-miR-144-3p, hsa-miR-145-5p, hsa-miR-1468-3p, hsa-miR-146a-5p, hsa-miR-148b-3p, hsa-miR-149-5p, hsa-miR-150-5p, hsa-miR-151a-3p, hsa-miR-155-5p, hsa-miR-15a-5p, hsa-miR-15b-5p, hsa-miR-16-5p, hsa-miR-17-3p, hsa-miR-17-5p, hsa-miR-181a-2-3p, hsa-miR-181a-5p, hsa-miR-181b-5p, hsa-miR-181c-5p, hsa-miR-181d-5p, hsa-miR-182-5p, hsa-miR-183-5p, hsa-miR-185-5p,
hsa-miR-186-3p, hsa-miR-187-3p, hsa-miR-188-3p, hsa-miR-1908-3p, hsa-miR-190a-3p, hsa-miR-191-5p, hsa-miR-1915-3p, hsa-miR-192-5p, hsa-miR-193b-3p, hsa-miR-194-5p, hsa-miR-195-5p, hsa-miR-196a-3p, hsa-miR-196a-5p, hsa-miR-196b-5p, hsa-miR-197-3p, hsa-miR-1976, hsa-miR-199a-5p, hsa-miR-19a-3p, hsa-miR-19b-3p, hsa-miR-202-5p, hsa-miR-203a-3p, hsa-miR-204-5p, hsa-miR-205-5p, hsa-miR-206, hsa-miR-20a-5p,
hsa-miR-20b-5p, hsa-miR-21-3p, hsa-miR-21-5p, hsa-miR-211-5p, hsa-miR-2116-3p, hsa-miR-212-5p, hsa-miR-214-3p, hsa-miR-215-5p, hsa-miR-216b-3p, hsa-miR-218-5p, hsa-miR-219a-1-3p, hsa-miR-219b-5p, hsa-miR-2355-3p, hsa-miR-2355-5p, hsa-miR-23a-5p, hsa-miR-23b-3p, hsa-miR-23b-5p, hsa-miR-24-3p, hsa-miR-2467-5p, hsa-miR-25-3p, hsa-miR-25-5p, hsa-miR-2682-3p, hsa-miR-26a-5p, hsa-miR-26b-5p, hsa-miR-27a-3p,
hsa-miR-296-3p, hsa-miR-298, hsa-miR-29a-3p, hsa-miR-29b-2-5p, hsa-miR-29b-3p, hsa-miR-29c-3p, hsa-miR-301a-3p, hsa-miR-301b-3p, hsa-miR-302a-3p, hsa-miR-302b-3p, hsa-miR-302c-3p, hsa-miR-302c-5p, hsa-miR-302d-3p, hsa-miR-302e, hsa-miR-302f, hsa-miR-3074-3p, hsa-miR-30a-5p, hsa-miR-30b-5p, hsa-miR-30c-5p, hsa-miR-30d-5p, hsa-miR-30e-5p, hsa-miR-3127-3p, hsa-miR-3133, hsa-miR-3135b, hsa-miR-3143,
hsa-miR-3154, hsa-miR-3156-3p, hsa-miR-3159, hsa-miR-3163, hsa-miR-3183, hsa-miR-32-5p, hsa-miR-320a-3p, hsa-miR-323a-3p, hsa-miR-324-3p, hsa-miR-324-5p, hsa-miR-329-3p, hsa-miR-331-3p, hsa-miR-335-5p, hsa-miR-339-5p, hsa-miR-33a-3p, hsa-miR-340-5p, hsa-miR-342-5p, hsa-miR-34a-5p, hsa-miR-34b-3p, hsa-miR-3606-3p, hsa-miR-361-3p, hsa-miR-3614-5p, hsa-miR-3616-3p, hsa-miR-362-3p, hsa-miR-3622a-3p,
hsa-miR-3622b-3p, hsa-miR-363-3p, hsa-miR-3646, hsa-miR-3663-3p, hsa-miR-3663-5p, hsa-miR-3664-3p, hsa-miR-3666, hsa-miR-3667-3p, hsa-miR-367-3p, hsa-miR-3684, hsa-miR-3689a-5p, hsa-miR-3689b-5p, hsa-miR-3689e, hsa-miR-3689f, hsa-miR-3692-3p, hsa-miR-3713, hsa-miR-372-3p, hsa-miR-373-3p, hsa-miR-374b-3p, hsa-miR-375-3p, hsa-miR-377-3p, hsa-miR-378a-3p, hsa-miR-378a-5p, hsa-miR-378j, hsa-miR-382-3p,
hsa-miR-3912-5p, hsa-miR-3923, hsa-miR-3929, hsa-miR-3934-5p, hsa-miR-3941, hsa-miR-3977, hsa-miR-409-3p, hsa-miR-410-3p, hsa-miR-412-3p, hsa-miR-423-3p, hsa-miR-423-5p, hsa-miR-4251, hsa-miR-4252, hsa-miR-4270, hsa-miR-4275, hsa-miR-4276, hsa-miR-4279, hsa-miR-4281, hsa-miR-4282, hsa-miR-4284, hsa-miR-4287, hsa-miR-4289, hsa-miR-4292, hsa-miR-4295, hsa-miR-4303,
hsa-miR-4306, hsa-miR-4308, hsa-miR-431-5p, hsa-miR-432-5p, hsa-miR-4326, hsa-miR-4327, hsa-miR-4329, hsa-miR-4330, hsa-miR-4428, hsa-miR-4433a-3p, hsa-miR-4433b-3p, hsa-miR-4437, hsa-miR-4438, hsa-miR-4441, hsa-miR-4446-5p, hsa-miR-4464, hsa-miR-4471, hsa-miR-4475, hsa-miR-4476, hsa-miR-4478, hsa-miR-4479, hsa-miR-4484, hsa-miR-4485-5p, hsa-miR-4510, hsa-miR-451a,
hsa-miR-452-5p, hsa-miR-4524a-5p, hsa-miR-4524b-5p, hsa-miR-4528, hsa-miR-454-3p, hsa-miR-4635, hsa-miR-4638-5p, hsa-miR-4640-3p, hsa-miR-4642, hsa-miR-4644, hsa-miR-4646-3p, hsa-miR-4649-3p, hsa-miR-4651, hsa-miR-4652-3p, hsa-miR-4668-3p, hsa-miR-4674, hsa-miR-4679, hsa-miR-4685-3p, hsa-miR-4690-3p, hsa-miR-4695-5p, hsa-miR-4697-3p, hsa-miR-4698, hsa-miR-4701-3p, hsa-miR-4703-3p, hsa-miR-4711-3p,
hsa-miR-4713-5p, hsa-miR-4715-5p, hsa-miR-4722-3p, hsa-miR-4722-5p, hsa-miR-4723-3p, hsa-miR-4726-3p, hsa-miR-4731-5p, hsa-miR-4735-5p, hsa-miR-4740-3p, hsa-miR-4743-3p, hsa-miR-4748, hsa-miR-4751, hsa-miR-4753-3p, hsa-miR-4755-3p, hsa-miR-4755-5p, hsa-miR-4757-5p, hsa-miR-4762-5p, hsa-miR-4768-3p, hsa-miR-4769-3p, hsa-miR-4772-3p, hsa-miR-4786-5p, hsa-miR-4789-3p, hsa-miR-4789-5p, hsa-miR-4797-5p, hsa-miR-484,
hsa-miR-485-5p, hsa-miR-486-5p, hsa-miR-495-3p, hsa-miR-495-5p, hsa-miR-498-5p, hsa-miR-499b-5p, hsa-miR-5002-3p, hsa-miR-5006-3p, hsa-miR-5008-3p, hsa-miR-500a-3p, hsa-miR-500a-5p, hsa-miR-501-5p, hsa-miR-5011-5p, hsa-miR-503-3p, hsa-miR-506-3p, hsa-miR-5087, hsa-miR-5088-3p, hsa-miR-5089-5p, hsa-miR-510-5p, hsa-miR-5100, hsa-miR-511-3p, hsa-miR-512-3p, hsa-miR-513a-3p, hsa-miR-513c-3p, hsa-miR-516a-3p,
hsa-miR-516b-3p, hsa-miR-5190, hsa-miR-5193, hsa-miR-5196-3p, hsa-miR-519a-3p, hsa-miR-519b-3p, hsa-miR-519c-3p, hsa-miR-519d-3p, hsa-miR-520a-3p, hsa-miR-520b-3p, hsa-miR-520c-3p, hsa-miR-520d-3p, hsa-miR-520d-5p, hsa-miR-520e-3p, hsa-miR-520g-3p, hsa-miR-520h, hsa-miR-524-5p, hsa-miR-526b-3p, hsa-miR-532-3p, hsa-miR-539-5p, hsa-miR-541-5p, hsa-miR-544a, hsa-miR-544b, hsa-miR-548a-3p, hsa-miR-548aj-5p,
hsa-miR-548an, hsa-miR-548ar-3p, hsa-miR-548aw, hsa-miR-548az-3p, hsa-miR-548az-5p, hsa-miR-548b-3p, hsa-miR-548e-3p, hsa-miR-548f-3p, hsa-miR-548f-5p, hsa-miR-548g-3p, hsa-miR-548g-5p, hsa-miR-548l, hsa-miR-548n, hsa-miR-548t-5p, hsa-miR-548x-5p, hsa-miR-551b-5p, hsa-miR-552-5p, hsa-miR-5571-5p, hsa-miR-5580-3p, hsa-miR-5582-3p, hsa-miR-5584-5p, hsa-miR-5586-3p, hsa-miR-5586-5p, hsa-miR-5589-5p, hsa-miR-5681a,
hsa-miR-5683, hsa-miR-5685, hsa-miR-5688, hsa-miR-571, hsa-miR-574-5p, hsa-miR-576-5p, hsa-miR-582-5p, hsa-miR-593-5p, hsa-miR-603, hsa-miR-608, hsa-miR-6083, hsa-miR-6127, hsa-miR-6129, hsa-miR-6130, hsa-miR-6131, hsa-miR-6133, hsa-miR-615-3p, hsa-miR-617, hsa-miR-619-5p, hsa-miR-623, hsa-miR-624-5p, hsa-miR-629-3p, hsa-miR-640, hsa-miR-644a, hsa-miR-6500-3p,
hsa-miR-6501-3p, hsa-miR-6504-3p, hsa-miR-6506-5p, hsa-miR-6509-3p, hsa-miR-651-5p, hsa-miR-6512-5p, hsa-miR-652-5p, hsa-miR-654-3p, hsa-miR-655-5p, hsa-miR-656-3p, hsa-miR-658, hsa-miR-660-3p, hsa-miR-663a, hsa-miR-665, hsa-miR-670-3p, hsa-miR-670-5p, hsa-miR-6715b-3p, hsa-miR-6722-5p, hsa-miR-6727-3p, hsa-miR-6731-5p, hsa-miR-6732-3p, hsa-miR-6732-5p, hsa-miR-6734-3p, hsa-miR-6736-5p, hsa-miR-6737-3p,
hsa-miR-6740-3p, hsa-miR-6741-3p, hsa-miR-6744-3p, hsa-miR-6747-3p, hsa-miR-6748-5p, hsa-miR-6749-3p, hsa-miR-6750-5p, hsa-miR-6752-3p, hsa-miR-6752-5p, hsa-miR-6753-3p, hsa-miR-6753-5p, hsa-miR-6754-5p, hsa-miR-6756-3p, hsa-miR-6756-5p, hsa-miR-6760-5p, hsa-miR-6761-5p, hsa-miR-6764-5p, hsa-miR-6765-3p, hsa-miR-6766-5p, hsa-miR-6768-3p, hsa-miR-6769a-3p, hsa-miR-6769a-5p, hsa-miR-6769b-3p, hsa-miR-6769b-5p, hsa-miR-6770-5p,
hsa-miR-6777-3p, hsa-miR-6778-3p, hsa-miR-6778-5p, hsa-miR-6780a-3p, hsa-miR-6781-3p, hsa-miR-6790-3p, hsa-miR-6791-5p, hsa-miR-6793-3p, hsa-miR-6807-5p, hsa-miR-6808-5p, hsa-miR-6809-5p, hsa-miR-6813-3p, hsa-miR-6815-3p, hsa-miR-6817-3p, hsa-miR-6821-3p, hsa-miR-6822-5p, hsa-miR-6832-3p, hsa-miR-6839-5p, hsa-miR-6840-3p, hsa-miR-6842-5p, hsa-miR-6844, hsa-miR-6845-3p, hsa-miR-6853-5p, hsa-miR-6859-3p, hsa-miR-6861-5p,
hsa-miR-6867-3p, hsa-miR-6867-5p, hsa-miR-6868-3p, hsa-miR-6873-3p, hsa-miR-6873-5p, hsa-miR-6875-3p, hsa-miR-6876-5p, hsa-miR-6878-3p, hsa-miR-6881-3p, hsa-miR-6884-5p, hsa-miR-6885-3p, hsa-miR-6890-3p, hsa-miR-6892-5p, hsa-miR-6893-5p, hsa-miR-7-1-3p, hsa-miR-7-2-3p, hsa-miR-7-5p, hsa-miR-7107-3p, hsa-miR-7107-5p, hsa-miR-7110-3p, hsa-miR-7110-5p, hsa-miR-7111-3p, hsa-miR-7113-3p, hsa-miR-7113-5p, hsa-miR-7151-3p,
hsa-miR-7152-3p, hsa-miR-7154-3p, hsa-miR-7157-3p, hsa-miR-7158-5p, hsa-miR-7160-5p, hsa-miR-7161-3p, hsa-miR-7162-3p, hsa-miR-7162-5p, hsa-miR-744-5p, hsa-miR-7515, hsa-miR-759, hsa-miR-764, hsa-miR-766-3p, hsa-miR-769-3p, hsa-miR-769-5p, hsa-miR-7852-3p, hsa-miR-7977, hsa-miR-8059, hsa-miR-8063, hsa-miR-8065, hsa-miR-8085, hsa-miR-8485, hsa-miR-877-3p, hsa-miR-877-5p, hsa-miR-891a-3p,
hsa-miR-892a, hsa-miR-92a-1-5p, hsa-miR-92a-3p, hsa-miR-92b-3p, hsa-miR-93-5p, hsa-miR-939-5p, hsa-miR-940, hsa-miR-9500, hsa-miR-96-5p, hsa-miR-98-5p
